Curated Gene Ontology annotations of one organism
Evidence codes: ISS sequence or structural similarity

phosphonoacetate hydrolase activity (molecular function, GO:0047400)
- phnA (Phosphonoacetate hydrolase): enables, ISS

phosphonoacetate metabolic process (biological process, GO:0019636)
- phnA: involved in, ISS

Organism: Pseudomonas cedrina
